Organism: Homo sapiens
Source: Enrichr library PheWeb 2019
Set type: genes mapped to variants associated with a trait
Resource: http://pheweb.sph.umich.edu/

Genes (22):
- LEPROTL1 (leptin receptor overlapping transcript like 1)
- AKR1B10 (aldo-keto reductase family 1 member B10)
- ARFGEF1 (ARF guanine nucleotide exchange factor 1)
- TMEM72 (transmembrane protein 72)
- RGS4 (regulator of G protein signaling 4)
- RGS5 (regulator of G protein signaling 5)
- SARAF (store-operated calcium entry associated regulatory factor)
- AKR1B1 (aldo-keto reductase family 1 member B)
- NPVF (neuropeptide VF precursor)
- USP44 (ubiquitin specific peptidase 44)
- CNTN6 (contactin 6)
- VIPR2 (vasoactive intestinal peptide receptor 2)
- PDZD2 (PDZ domain containing 2)
- EFNB2 (ephrin B2)
- TGFBR2 (transforming growth factor beta receptor 2)
- NREP (neuronal regeneration related protein)
- PARP11 (poly(ADP-ribose) polymerase family member 11)
- MGAT4C (MGAT4 family member C)
- TSN (translin)
- RRM2 (ribonucleotide reductase regulatory subunit M2)
- COG6 (component of oligomeric golgi complex 6)
- AKR1B15 (aldo-keto reductase family 1 member B15)

Set: Infertility, male
